3-hydroxybutyryl-CoA epimerase activity
Arabidopsis thaliana, Gene Ontology annotations

Catalysis of the reaction: (S)-3-hydroxybutanoyl-CoA = (R)-3-hydroxybutanoyl-CoA.

Identifier: GO:0008692
Parent terms: is a racemase and epimerase activity, acting on hydroxy acids and derivatives
Aspect: molecular function
Evidence codes: IEA electronic annotation

Genes annotated directly (2):
- AIM1 (Enoyl-CoA hydratase/isomerase family): enables, IEA
- MFP2 (multifunctional protein 2): enables, IEA
